Organism: Homo sapiens
Source: Alliance of Genome Resources disease annotations
Evidence codes: IAGP association of genotype and phenotype

Associated genes (1):
- SVIL (supervillin): implicated, IAGP

Disease: myofibrillar myopathy 10
A myofibrillar myopathy characterized by onset of muscle pain, cramping, and exercise fatigue in the first or second decades of life that has material basis in homozygous or compound heterozygous mutation in the SVIL gene on chromosome 10p11.23.
Identifier: DOID:0112108
Synonyms: MFM10; SVIL-RELATED CONDITION
Parent terms: is a autosomal recessive disease; is a myofibrillar myopathy
